# methylmalonic acidemia

Organism: Xenopus tropicalis
Source: Alliance of Genome Resources disease annotations
Evidence codes: IEA electronic annotation

An organic acidemia that involves an accumulation of methylmalonic acid in the blood.

Associated genes (5):
- mcee (methylmalonyl-CoA epimerase): implicated via orthology, IEA based on mce-1 (Cel)
- mmaa (metabolism of cobalamin associated A): implicated via orthology, IEA based on mmaa-1 (Cel)
- mmab (metabolism of cobalamin associated B): implicated via orthology, IEA based on mmab-1 (Cel)
- mmadhc (metabolism of cobalamin associated D): implicated via orthology, IEA based on MMADHC (Hsa)
- mmut (methylmalonyl-CoA mutase): implicated via orthology, IEA based on mmcm-1 (Cel), mmut (Dre)

Further genes annotated to more specific terms (6):
- hcfc1 (host cell factor C1)
- lmbrd1 (LMBR1 domain containing 1)
- mmachc (metabolism of cobalamin associated C)
- mtr (5-methyltetrahydrofolate-homocysteine methyltransferase)
- prdx1 (peroxiredoxin 1)
- thap11 (THAP domain containing 11)

Identifier: DOID:14749
Synonyms: isolated methylmalonic acidemia; methylmalonic aciduria; methylmalonicaciduria due to methylmalonic CoA mutase deficiency
Parent terms: is a organic acidemia
Child terms with annotated genes: methylmalonic aciduria due to methylmalonyl-CoA mutase deficiency (1); methylmalonic acidemia cblA type (1); methylmalonic acidemia cblB type (1); Methylmalonic Aciduria and Homocystinuria (7)
